Organism: Mus musculus
Source: Mouse Genome Informatics, Mammalian Phenotype annotations of single-gene genotypes

Genes whose perturbation gives this phenotype (8):
- Espn (espin): Espn<je>/Espn<je>
- Gy (gyro deletion region): Gy/Y PMID:3460077
- Mcoln3 (mucolipin 3): Mcoln3<Va>/Mcoln3<+>; Mcoln3<Va>/Mcoln3<Va>
- Myo6 (myosin VI): Myo6<sv>/Myo6<sv> PMID:5980120
- Otoa (otoancorin): Otoa<tm1Gpr>/Otoa<tm1Gpr> PMID:23129639
- Tecta (tectorin alpha): Tecta<tm1Gpr>/Tecta<tm1Gpr> PMID:11087000; Tecta<tm2Gpr>/Tecta<tm2Gpr> PMID:15995703; Tecta<tm1.1Ogha>/Tecta<tm1.1Ogha> PMID:20142329
- Thrb (thyroid hormone receptor beta): Thrb<tm1.1Syc>/Thrb<tm1.1Syc> PMID:12382103
- Tmie (transmembrane inner ear): Tmie<sr>/Tmie<sr> PMID:14027064

Phenotype: detached tectorial membrane
tectorial membrane is abnormally detached from the cochlear epithelium or spiral limbus
Identifier: MP:0003150
Parent terms: is a abnormal tectorial membrane morphology
